choriogonadotropin hormone receptor activity
Canis lupus familiaris, Gene Ontology annotations

Combining with the choriogonadotropin hormone to initiate a change in cell activity.

Identifier: GO:0035472
Synonyms: CG receptor activity; chorio-gonadotrophin receptor activity; chorionic gonadotropin hormone receptor
Parent terms: is a G protein-coupled receptor activity; is a protein-hormone receptor activity
Aspect: molecular function
Evidence codes: IEA electronic annotation

Genes annotated directly (1):
- LHCGR (luteinizing hormone/choriogonadotropin receptor): enables, IEA
